Gene list: INTRACRANIAL ANEURYSM
Species: Homo sapiens
Database: Enrichr library GWAS Catalog 2025
Set type: genes mapped to variants associated with a trait
Resource: https://www.ebi.ac.uk/gwas

Genes (69):
SYN3, LRRC3, EDNRA, RBBP8, CPNE4, SPCS3, XKR6, SLC2A14, CDKN2B, ALDH2, SLC22A4, PLCL1, CUL4A, SOX17, STARD13, SLC47A1, SUSD1, PLB1, DSCAM, BCAR1, CAMK2B, OLFML2A, POLR1F, SCARF1, PABPC3,
MINK1, P4HA2, DTNB, TCF24, CDKN2A, PARD3B, GATA3, BET1L, RBMS3, SLC35F3, BOLL, SLC22A5, DNAJA4, CNNM2, FMO4, SOX7, CARHSP1, FHIT, MYEOV, TMEM196, ANGPT4, PDZD2, CCDC80, FGD6, RNF144A,
PROM1, LINGO2, NT5C2, ARHGAP32, RGS6, HLCS, RBFOX1, CARD11, PSMA4, PRDM2, NR2C1, TMEM114, DRAM1, CD163L1, ESRRG, PTPRD, SIRPG, RSPH9, TMOD1
